5'-deoxyribose-5-phosphate lyase activity
Mus musculus, miEAA, miRPathDB GO Molecular function mature

microRNAs (1):
- mmu-let-7a-5p
